Organism: Homo sapiens
Source: Enrichr library Descartes Cell Types and Tissue 2021
Set type: marker genes of a cell type
Resource: https://descartes.brotmanbaty.org/bbi/human-gene-expression-during-development/

Genes (10):
GABRG2, FBXL16, CLVS2, DEFA3, CAMK2N2, TRH, ATP1A3, EBF3, CPLX2, HRK

Set: STC2 TLX1 positive cells in Spleen
